Organism: Homo sapiens
Source: Enrichr library Rare Diseases GeneRIF Gene Lists
Set type: genes associated with a disease
Resource: https://www.ncbi.nlm.nih.gov/gene/about-generif

Genes (108):
- ABCC9 (ATP binding cassette subfamily C member 9)
- ACE (angiotensin I converting enzyme)
- ADH1B (alcohol dehydrogenase 1B (class I), beta polypeptide)
- ADH1C (alcohol dehydrogenase 1C (class I), gamma polypeptide)
- ADIPOQ (adiponectin, C1Q and collagen domain containing)
- ADRB2 (adrenoceptor beta 2)
- AGT (angiotensinogen)
- AGTR1 (angiotensin II receptor type 1)
- AHR (aryl hydrocarbon receptor)
- AIP (AHR interacting HSP90 co-chaperone)
- APOE (apolipoprotein E)
- ARRB1 (arrestin beta 1)
- ARRB2 (arrestin beta 2)
- AVP (arginine vasopressin)
- BIRC5 (baculoviral IAP repeat containing 5)
- BRAF (B-Raf proto-oncogene, serine/threonine kinase)
- CALCA (calcitonin related polypeptide alpha)
- CDH1 (cadherin 1)
- CDKN1B (cyclin dependent kinase inhibitor 1B)
- CP (ceruloplasmin)
- CRP (C-reactive protein)
- CTSB (cathepsin B)
- CXCL8 (C-X-C motif chemokine ligand 8)
- CXDUPQ26.3 (Chromosome Xq26.3 duplication syndrome)
- CYP11B2 (cytochrome P450 family 11 subfamily B member 2)
- CYP19A1 (cytochrome P450 family 19 subfamily A member 1)
- DRD2 (dopamine receptor D2)
- EDN1 (endothelin 1)
- ESR1 (estrogen receptor 1)
- ESRP1 (epithelial splicing regulatory protein 1)
- FABP3 (fatty acid binding protein 3)
- FGF2 (fibroblast growth factor 2)
- FGFR4 (fibroblast growth factor receptor 4)
- FTO (FTO alpha-ketoglutarate dependent dioxygenase)
- GH1 (growth hormone 1)
- GHR (growth hormone receptor)
- GHRH (growth hormone releasing hormone)
- GHRHR (growth hormone releasing hormone receptor)
- GHRL (ghrelin and obestatin prepropeptide)
- GHSR (growth hormone secretagogue receptor)
- GIP (gastric inhibitory polypeptide)
- GIPR (gastric inhibitory polypeptide receptor)
- GNAS (GNAS complex locus)
- GPR101 (G protein-coupled receptor 101)
- GRK2 (G protein-coupled receptor kinase 2)
- H19 (H19 imprinted maternally expressed transcript)
- HSD11B1 (hydroxysteroid 11-beta dehydrogenase 1)
- HSD11B2 (hydroxysteroid 11-beta dehydrogenase 2)
- ICAM1 (intercellular adhesion molecule 1)
- IGF1 (insulin like growth factor 1)
- IGFALS (insulin like growth factor binding protein acid labile subunit)
- IGFBP3 (insulin like growth factor binding protein 3)
- IGSF1 (immunoglobulin superfamily member 1)
- INS (insulin)
- JAK2 (Janus kinase 2)
- KL (klotho)
- KLF15 (KLF transcription factor 15)
- LEP (leptin)
- LEPQTL1 (Leptin, serum levels of)
- MKI67 (marker of proliferation Ki-67)
- MMP2 (matrix metallopeptidase 2)
- MTHFR (methylenetetrahydrofolate reductase)
- MTR (5-methyltetrahydrofolate-homocysteine methyltransferase)
- MTRR (5-methyltetrahydrofolate-homocysteine methyltransferase reductase)
- NAMPT (nicotinamide phosphoribosyltransferase)
- NDRG2 (NDRG family member 2)
- NPPB (natriuretic peptide B)
- NRAS (NRAS proto-oncogene, GTPase)
- NSD1 (nuclear receptor binding SET domain protein 1)
- OGG1 (8-oxoguanine DNA glycosylase)
- PDE11A (phosphodiesterase 11A)
- PDE2A (phosphodiesterase 2A)
- PDE4A (phosphodiesterase 4A)
- PECAM1 (platelet and endothelial cell adhesion molecule 1)
- PIK3R1 (phosphoinositide-3-kinase regulatory subunit 1)
- PLAGL1 (PLAG1 like zinc finger 1)
- POU1F1 (POU class 1 homeobox 1)
- PPARA (peroxisome proliferator activated receptor alpha)
- PPARG (peroxisome proliferator activated receptor gamma)
- PRKACA (protein kinase cAMP-activated catalytic subunit alpha)
- PRKAR1A (protein kinase cAMP-dependent type I regulatory subunit alpha)
- PRL (prolactin)
- PTTG1 (PTTG1 regulator of sister chromatid separation, securin)
- RAB18 (RAB18, member RAS oncogene family)
- RB1 (RB transcriptional corepressor 1)
- RETN (resistin)
- SCARB1 (scavenger receptor class B member 1)
- SDHD (succinate dehydrogenase complex subunit D)
- SERPINA6 (serpin family A member 6)
- SERPINE1 (serpin family E member 1)
- SLCO2A1 (solute carrier organic anion transporter family member 2A1)
- SOCS2 (suppressor of cytokine signaling 2)
- SOD1 (superoxide dismutase 1)
- SOD2 (superoxide dismutase 2)
- SST (somatostatin)
- SSTR1 (somatostatin receptor 1)
- SSTR2 (somatostatin receptor 2)
- SSTR3 (somatostatin receptor 3)
- SSTR4 (somatostatin receptor 4)
- SSTR5 (somatostatin receptor 5)
- STAT3 (signal transducer and activator of transcription 3)
- TAC1 (tachykinin precursor 1)
- TFPI (tissue factor pathway inhibitor)
- TNF (tumor necrosis factor)
- TP53 (tumor protein p53)
- TRHR (thyrotropin releasing hormone receptor)
- UGT1A1 (UDP glucuronosyltransferase family 1 member A1)
- VEGFA (vascular endothelial growth factor A)

Gene set: Acromegaly
